Organism: Homo sapiens
Source: TFLink, small- and large-scale evidence (part 4 of 5)

Targets, continued:
PHF11, PHF12, PHF13, PHF14, PHF19, PHF2, PHF20, PHF20L1, PHF21A, PHF21B, PHF23, PHF3, PHF5A, PHF6, PHF7, PHF8, PHGDH, PHIP, PHKA1, PHKA2, PHKB, PHKG1, PHKG2, PHLDA1, PHLDA2,
PHLDA3, PHLDB1, PHLDB2, PHLDB3, PHLPP1, PHLPP2, PHOSPHO1, PHOSPHO2, PHOX2A, PHOX2B, PHPT1, PHRF1, PHTF1, PHTF2, PHYH, PHYHD1, PHYHIP, PHYHIPL, PHYKPL, PI16, PI3, PI4K2A, PI4K2B, PI4KA, PI4KB,
PIANP, PIAS1, PIAS2, PIAS3, PIAS4, PIBF1, PICALM, PICK1, PID1, PIDD1, PIERCE1, PIERCE2, PIEZO1, PIEZO2, PIF1, PIGA, PIGB, PIGBOS1, PIGC, PIGF, PIGG, PIGH, PIGK, PIGL, PIGM,
PIGN, PIGO, PIGP, PIGQ, PIGS, PIGT, PIGU, PIGV, PIGW, PIGX, PIGY, PIGZ, PIH1D1, PIH1D2, PIK3AP1, PIK3C2A, PIK3C2B, PIK3C3, PIK3CA, PIK3CB, PIK3CD, PIK3CG, PIK3IP1, PIK3R1, PIK3R2,
PIK3R3, PIK3R4, PIK3R5, PIKFYVE, PILRA, PILRB, PIM1, PIM2, PIM3, PIMREG, PIN1, PIN4, PINK1, PINLYP, PINX1, PIP4K2A, PIP4K2B, PIP4K2C, PIP4P1, PIP4P2, PIP5K1A, PIP5K1B, PIP5K1C, PIP5KL1, PIPOX,
PIR, PISD, PITHD1, PITPNA, PITPNB, PITPNC1, PITPNM1, PITPNM2, PITPNM3, PITRM1, PITX1, PITX2, PITX3, PIWIL2, PIWIL4, PJA1, PJA2, PJVK, PKD1, PKD1L1, PKD1L2, PKD1L3, PKD2, PKD2L2, PKDCC,
PKHD1, PKHD1L1, PKIA, PKIB, PKIG, PKLR, PKM, PKMYT1, PKN1, PKN2, PKN3, PKNOX1, PKNOX2, PKP1, PKP2, PKP3, PKP4, PLA1A, PLA2G10, PLA2G12A, PLA2G12B, PLA2G15, PLA2G1B, PLA2G2A, PLA2G2D,
PLA2G2F, PLA2G3, PLA2G4A, PLA2G4B, PLA2G4C, PLA2G4D, PLA2G4E, PLA2G6, PLA2R1, PLAA, PLAAT1, PLAAT5, PLAC1, PLAC8, PLAC9, PLAG1, PLAGL1, PLAGL2, PLAT, PLAU, PLAUR, PLB1, PLBD1, PLBD2, PLCB1,
PLCB3, PLCB4, PLCD1, PLCD3, PLCG1, PLCG2, PLCH1, PLCL1, PLCL2, PLCXD1, PLCXD2, PLCXD3, PLD1, PLD2, PLD3, PLD4, PLD5, PLD6, PLEC, PLEK, PLEK2, PLEKHA1, PLEKHA2, PLEKHA3, PLEKHA4,
PLEKHA5, PLEKHA6, PLEKHA7, PLEKHA8, PLEKHB1, PLEKHB2, PLEKHD1, PLEKHF1, PLEKHF2, PLEKHG1, PLEKHG2, PLEKHG3, PLEKHG4, PLEKHG4B, PLEKHG5, PLEKHG7, PLEKHH1, PLEKHH2, PLEKHH3, PLEKHJ1, PLEKHM1, PLEKHM3, PLEKHN1, PLEKHO1, PLEKHO2,
PLEKHS1, PLG, PLGRKT, PLIN1, PLIN2, PLIN3, PLIN5, PLK1, PLK2, PLK3, PLK4, PLK5, PLLP, PLOD1, PLOD2, PLOD3, PLP1, PLPBP, PLPP1, PLPP3, PLPP4, PLPP5, PLPP6, PLPPR1, PLPPR2,
PLPPR4, PLPPR5, PLRG1, PLS1, PLS3, PLSCR1, PLSCR2, PLSCR4, PLSCR5, PLTP, PLXDC1, PLXDC2, PLXNA1, PLXNA2, PLXNA3, PLXNA4, PLXNB1, PLXNB2, PLXNB3, PLXNC1, PLXND1, PM20D2, PMAIP1, PMEL, PMEPA1,
PMF1, PMFBP1, PML, PMM1, PMM2, PMP22, PMPCA, PMPCB, PMS1, PMS2, PMVK, PNISR, PNKD, PNKP, PNLDC1, PNLIPRP1, PNLIPRP2, PNMA1, PNMA2, PNMA6E, PNMA8A, PNN, PNO1, PNOC, PNP,
PNPLA3, PNPLA4, PNPLA6, PNPLA7, PNPLA8, PNPT1, PNRC1, PNRC2, POC1A, POC1B, POC1B-GALNT4, POC5, PODXL, PODXL2, POFUT1, POFUT2, POFUT3, POFUT4, POGK, POGLUT1, POGLUT2, POGLUT3, POGZ, POLA1, POLA2,
POLB, POLD1, POLD2, POLD3, POLD4, POLDIP2, POLDIP3, POLE, POLE2, POLE3, POLE4, POLG, POLG2, POLH, POLI, POLK, POLL, POLM, POLN, POLQ, POLR1A, POLR1B, POLR1C, POLR1D, POLR1E,
POLR1F, POLR1G, POLR1H, POLR2A, POLR2B, POLR2C, POLR2D, POLR2E, POLR2F, POLR2G, POLR2H, POLR2I, POLR2J, POLR2J2, POLR2J3, POLR2K, POLR2L, POLR2M, POLR3A, POLR3B, POLR3C, POLR3D, POLR3E, POLR3F, POLR3G,
POLR3GL, POLR3H, POLR3K, POLRMT, POM121, POM121C, POM121L2, POMGNT1, POMGNT2, POMK, POMP, POMT1, POMT2, POMZP3, PON1, PON2, POP1, POP4, POP5, POP7, POPDC1, POPDC3, POR, PORCN, POSTN,
POT1, POU2AF1, POU2AF2, POU2F1, POU2F2, POU2F3, POU3F1, POU3F2, POU3F3, POU4F1, POU4F2, POU5F1, POU6F1, POU6F2, PP2D1, PPA1, PPA2, PPAN, PPARA, PPARD, PPARGC1A, PPARGC1B, PPAT, PPCDC, PPCS,
PPDPF, PPEF1, PPFIA1, PPFIA2, PPFIA3, PPFIA4, PPFIBP1, PPFIBP2, PPHLN1, PPIA, PPIB, PPIC, PPID, PPIE, PPIF, PPIG, PPIH, PPIL1, PPIL2, PPIL3, PPIL4, PPIL6, PPIP5K2, PPL, PPM1A,
PPM1B, PPM1D, PPM1E, PPM1F, PPM1G, PPM1H, PPM1J, PPM1K, PPM1L, PPM1N, PPME1, PPOX, PPP1CA, PPP1CB, PPP1CC, PPP1R10, PPP1R11, PPP1R12A, PPP1R12B, PPP1R12C, PPP1R13B, PPP1R13L, PPP1R14A, PPP1R14B, PPP1R14C,
PPP1R15A, PPP1R15B, PPP1R16A, PPP1R16B, PPP1R18, PPP1R1B, PPP1R1C, PPP1R2, PPP1R21, PPP1R26, PPP1R35, PPP1R36, PPP1R37, PPP1R3B, PPP1R3C, PPP1R3D, PPP1R3E, PPP1R3F, PPP1R7, PPP1R8, PPP1R9B, PPP2CA, PPP2CB, PPP2R1A, PPP2R1B,
PPP2R2A, PPP2R2B, PPP2R2D, PPP2R3A, PPP2R3B, PPP2R3C, PPP2R5A, PPP2R5B, PPP2R5C, PPP2R5D, PPP2R5E, PPP3CA, PPP3CB, PPP3CC, PPP3R1, PPP4C, PPP4R1, PPP4R2, PPP4R3A, PPP4R3B, PPP4R4, PPP5C, PPP5D1P, PPP6C, PPP6R1,
PPP6R2, PPP6R3, PPRC1, PPT1, PPT2, PPTC7, PPWD1, PPY, PQBP1, PRAC1, PRAC2, PRADC1, PRAF2, PRAG1, PRAM1, PRAME, PRAP1, PRB2, PRC1, PRCC, PRCD, PRCP, PRDM1, PRDM10, PRDM11,
PRDM12, PRDM14, PRDM15, PRDM16, PRDM2, PRDM4, PRDM5, PRDM6, PRDM7, PRDM8, PRDX1, PRDX2, PRDX3, PRDX4, PRDX5, PRDX6, PREB, PRELID1, PRELID2, PRELID3A, PRELID3B, PRELP, PREP, PREPL, PREX1,
PREX2, PRH1, PRICKLE1, PRICKLE2, PRICKLE3, PRICKLE4, PRIM1, PRIM2, PRIMPOL, PRKAA1, PRKAA2, PRKAB1, PRKAB2, PRKACA, PRKACB, PRKAG1, PRKAG2, PRKAR1A, PRKAR2A, PRKAR2B, PRKCA, PRKCB, PRKCD, PRKCE, PRKCG,
PRKCH, PRKCI, PRKCQ, PRKCSH, PRKCZ, PRKD2, PRKD3, PRKDC, PRKG1, PRKN, PRKRA, PRKRIP1, PRKX, PRLH, PRLHR, PRLR, PRM3, PRMT1, PRMT2, PRMT2IP, PRMT3, PRMT5, PRMT6, PRMT7, PRMT8,
PRMT9, PRND, PRNP, PRNT, PROB1, PROC, PROCA1, PROCR, PRODH2, PROK2, PROKR1, PROM2, PRORP, PROS1, PROSER1, PROSER3, PROX1, PROZ, PRP4K, PRPF18, PRPF19, PRPF3, PRPF31, PRPF38A, PRPF38B,
PRPF39, PRPF4, PRPF40A, PRPF40B, PRPF6, PRPF8, PRPH, PRPS1, PRPS2, PRPSAP1, PRPSAP2, PRR11, PRR12, PRR13, PRR14, PRR14L, PRR15, PRR15L, PRR16, PRR18, PRR19, PRR23D1, PRR23D2, PRR3, PRR33,
PRR34, PRR36, PRR4, PRR5, PRR5-ARHGAP8, PRR5L, PRR7, PRRC1, PRRC2A, PRRC2B, PRRC2C, PRRG1, PRRG2, PRRG4, PRRT1, PRRT1B, PRRT2, PRRT3, PRSS12, PRSS16, PRSS21, PRSS22, PRSS23, PRSS27, PRSS3,
PRSS35, PRSS36, PRSS48, PRSS50, PRSS51, PRSS56, PRTFDC1, PRTG, PRUNE1, PRUNE2, PRXL2B, PRXL2C, PSAP, PSAT1, PSCA, PSD, PSD2, PSD3, PSD4, PSEN1, PSEN2, PSENEN, PSIP1, PSKH1, PSKH2,
PSMA1, PSMA2, PSMA3, PSMA4, PSMA5, PSMA6, PSMA7, PSMA8, PSMB1, PSMB10, PSMB2, PSMB3, PSMB4, PSMB5, PSMB6, PSMB7, PSMB8, PSMB9, PSMC1, PSMC2, PSMC3, PSMC3IP, PSMC4, PSMC5, PSMC6,
PSMD1, PSMD10, PSMD11, PSMD12, PSMD13, PSMD14, PSMD2, PSMD3, PSMD4, PSMD5, PSMD6, PSMD7, PSMD8, PSMD9, PSME1, PSME2, PSME3, PSME3IP1, PSME4, PSMF1, PSMG1, PSMG2, PSMG3, PSMG4, PSORS1C1,
PSPC1, PSPH, PSRC1, PSTK, PSTPIP1, PSTPIP2, PTAFR, PTAR1, PTBP1, PTBP2, PTBP3, PTCD1, PTCD2, PTCD3, PTCH1, PTCH2, PTCHD1, PTDSS1, PTDSS2, PTEN, PTER, PTGDR, PTGDR2, PTGDS, PTGER1,
PTGER2, PTGER3, PTGER4, PTGES2, PTGES3, PTGES3L, PTGFRN, PTGIS, PTGR1, PTGR2, PTGR3, PTGS2, PTH1R, PTHLH, PTK2, PTK2B, PTK6, PTK7, PTMA, PTMS, PTOV1, PTP4A1, PTP4A2, PTPA, PTPDC1,
PTPN1, PTPN11, PTPN12, PTPN13, PTPN14, PTPN18, PTPN2, PTPN21, PTPN23, PTPN3, PTPN4, PTPN6, PTPN7, PTPN9, PTPRA, PTPRB, PTPRC, PTPRCAP, PTPRD, PTPRE, PTPRF, PTPRG, PTPRH, PTPRJ, PTPRK,
PTPRM, PTPRN, PTPRN2, PTPRO, PTPRQ, PTPRR, PTPRS, PTPRU, PTPRZ1, PTRH1, PTRH2, PTRHD1, PTS, PTTG1, PTTG1IP, PTX3, PTX4, PUDP, PUF60, PUM1, PUM2, PUM3, PURA, PURB, PURG,
PUS1, PUS10, PUS3, PUS7, PUS7L, PUSL1, PVALEF, PVR, PVRIG, PWP1, PWP2, PWWP2A, PWWP2B, PWWP3A, PXDC1, PXDN, PXDNL, PXK, PXMP2, PXMP4, PXN, PXT1, PXYLP1, PYCARD, PYCR1,
PYCR2, PYGB, PYGL, PYGO2, PYHIN1, PYM1, PYROXD1, PYROXD2, PYURF, PYY, QARS1, QDPR, QKI, QNG1, QPCT, QPCTL, QPRT, QRICH1, QRICH2, QRSL1, QSER1, QSOX1, QSOX2, QTGAL, QTMAN,
QTRT1, QTRT2, R3HCC1, R3HCC1L, R3HDM1, R3HDM2, R3HDM4, RAB10, RAB11A, RAB11B, RAB11FIP1, RAB11FIP2, RAB11FIP3, RAB11FIP4, RAB11FIP5, RAB12, RAB13, RAB14, RAB15, RAB17, RAB18, RAB19, RAB1A, RAB1B, RAB20,
RAB21, RAB22A, RAB23, RAB24, RAB25, RAB26, RAB27A, RAB27B, RAB28, RAB29, RAB2A, RAB2B, RAB30, RAB31, RAB32, RAB33A, RAB33B, RAB34, RAB35, RAB36, RAB37, RAB39A, RAB39B, RAB3A, RAB3B,
RAB3C, RAB3D, RAB3GAP1, RAB3GAP2, RAB3IL1, RAB3IP, RAB40B, RAB40C, RAB42, RAB43, RAB4A, RAB4B, RAB5A, RAB5B, RAB5C, RAB5IF, RAB6A, RAB7A, RAB8A, RAB8B, RAB9A, RABAC1, RABEP1, RABEP2, RABEPK,
RABGAP1, RABGAP1L, RABGEF1, RABGGTA, RABGGTB, RABIF, RABL2B, RABL3, RABL6, RAC1, RAC2, RAC3, RACGAP1, RACK1, RAD1, RAD17, RAD18, RAD21, RAD21L1, RAD23A, RAD23B, RAD50, RAD51, RAD51AP1, RAD51AP2,
RAD51B, RAD51C, RAD51D, RAD52, RAD54B, RAD54L, RAD54L2, RAD9A, RAD9B, RADIL, RADX, RAE1, RAET1E, RAET1G, RAET1L, RAF1, RAG1, RAG2, RAI1, RAI14, RALA, RALB, RALBP1, RALGAPA1, RALGAPA2,
RALGAPB, RALGDS, RALGPS1, RALGPS2, RALY, RALYL, RAMAC, RAMP1, RAN, RANBP1, RANBP10, RANBP17, RANBP2, RANBP3, RANBP3L, RANBP6, RANBP9, RANGAP1, RANGRF, RAP1A, RAP1B, RAP1GAP, RAP1GDS1, RAP2A, RAP2B,
RAP2C, RAPGEF1, RAPGEF2, RAPGEF3, RAPGEF4, RAPGEF5, RAPGEF6, RAPGEFL1, RAPH1, RARA, RARB, RARG, RARS1, RARS2, RASA1, RASA2, RASA3, RASA4, RASAL1, RASAL2, RASAL3, RASD1, RASEF, RASGEF1B, RASGEF1C,
RASGRF1, RASGRF2, RASGRP1, RASGRP2, RASGRP3, RASGRP4, RASIP1, RASL10A, RASL10B, RASL11A, RASL11B, RASSF1, RASSF10, RASSF2, RASSF3, RASSF4, RASSF5, RASSF6, RASSF7, RASSF8, RASSF9, RAVER1, RAVER2, RAX, RB1,
RB1CC1, RBAK, RBAK-RBAKDN, RBBP4, RBBP5, RBBP6, RBBP7, RBBP8, RBBP8NL, RBBP9, RBCK1, RBFA, RBFOX2, RBFOX3, RBIS, RBKS, RBL1, RBL2, RBM10, RBM11, RBM12, RBM12B, RBM14, RBM15, RBM15B,
RBM17, RBM18, RBM19, RBM20, RBM22, RBM23, RBM24, RBM25, RBM26, RBM27, RBM28, RBM3, RBM33, RBM34, RBM38, RBM39, RBM4, RBM41, RBM42, RBM43, RBM45, RBM47, RBM48, RBM4B, RBM5,
RBM6, RBM7, RBM8A, RBMS1, RBMS2, RBMS3, RBMX, RBMX2, RBMXL1, RBP1, RBP4, RBP5, RBP7, RBPJ, RBPJL, RBPMS, RBPMS2, RBSN, RBX1, RC3H1, RC3H2, RCAN1, RCAN2, RCAN3, RCBTB1,
RCBTB2, RCC1, RCC1L, RCC2, RCCD1, RCE1, RCHY1, RCL1, RCN1, RCN2, RCN3, RCOR1, RCOR2, RCOR3, RCVRN, RDH10, RDH11, RDH12, RDH13, RDH14, RDH5, RDH8, RDM1, RDX, REC8,
RECK, RECQL, RECQL4, RECQL5, REELD1, REEP1, REEP2, REEP3, REEP4, REEP5, REEP6, REG4, REL, RELA, RELB, RELCH, RELL1, RELL2, RELN, RELT, REM1, REN, REP15, REPIN1, REPS1,
REPS2, RER1, RERE, RERG, RERGL, RESF1, REST, RET, RETREG1, RETREG2, RETREG3, RETSAT, REV1, REV3L, REX1BD, REXO1, REXO2, REXO4, REXO5, RFC1, RFC2, RFC3, RFC4, RFC5, RFESD,
RFFL, RFK, RFLNA, RFNG, RFPL2, RFT1, RFTN1, RFTN2, RFWD3, RFX1, RFX2, RFX3, RFX4, RFX5, RFX6, RFX7, RFX8, RFXANK, RFXAP, RGCC, RGL1, RGL2, RGL3, RGL4, RGMA,
RGMB, RGN, RGP1, RGPD2, RGPD5, RGPD8, RGS1, RGS10, RGS12, RGS13, RGS14, RGS16, RGS17, RGS18, RGS19, RGS2, RGS20, RGS22, RGS3, RGS4, RGS5, RGS6, RGS7, RGS7BP, RGS8,
RGS9, RGS9BP, RHBDD1, RHBDD2, RHBDD3, RHBDF1, RHBDF2, RHBDL3, RHBG, RHCE, RHCG, RHEB, RHEBL1, RHEX, RHNO1, RHOA, RHOB, RHOBTB2, RHOBTB3, RHOC, RHOD, RHOF, RHOG, RHOH, RHOJ,
RHOQ, RHOT1, RHOT2, RHOU, RHOV, RHPN1, RHPN2, RIBC1, RIBC2, RIC1, RIC8A, RIC8B, RICTOR, RIDA, RIF1, RIGI, RILP, RILPL1, RILPL2, RIMBP2, RIMKLA, RIMKLB, RIMOC1, RIMS1, RIMS2,
RIMS3, RIMS4, RIN1, RIN2, RIN3, RING1, RINL, RINT1, RIOK1, RIOK2, RIOK3, RIOX1, RIOX2, RIPK1, RIPK2, RIPK3, RIPK4, RIPOR1, RIPOR2, RIPOR3, RIT1, RITA1, RLF, RLIG1, RLIM,
RMC1, RMDN1, RMDN2, RMDN3, RMI1, RMI2, RMND1, RMND5A, RMND5B, RMP64, RNASE11, RNASE3, RNASE4, RNASE6, RNASE9, RNASEH1, RNASEH2A, RNASEH2B, RNASEH2C, RNASEK, RNASEK-C17orf49, RNASEL, RNASET2, RND1, RND2,
RND3, RNF10, RNF103, RNF11, RNF111, RNF113A, RNF114, RNF115, RNF121, RNF122, RNF123, RNF125, RNF126, RNF128, RNF13, RNF130, RNF135, RNF138, RNF139, RNF14, RNF141, RNF144A, RNF144B, RNF145, RNF146,
RNF149, RNF150, RNF151, RNF152, RNF157, RNF166, RNF167, RNF168, RNF169, RNF17, RNF170, RNF180, RNF181, RNF182, RNF183, RNF185, RNF186, RNF187, RNF19A, RNF19B, RNF2, RNF20, RNF207, RNF208, RNF212B,
RNF213, RNF214, RNF215, RNF216, RNF217, RNF220, RNF222, RNF224, RNF227, RNF24, RNF25, RNF26, RNF31, RNF32, RNF34, RNF38, RNF39, RNF4, RNF40, RNF41, RNF43, RNF44, RNF5, RNF6, RNF7,
RNF8, RNFT1, RNFT2, RNGTT, RNH1, RNLS, RNMT, RNPC3, RNPEP, RNPS1, RO60, ROBO1, ROBO3, ROBO4, ROCK1, ROCK2, ROGDI, ROM1, ROMO1, ROPN1L, ROR1, ROR2, RORA, RORB, RORC,
ROS1, RP1L1, RP2, RP9, RPA1, RPA2, RPA3, RPAIN, RPAP1, RPAP2, RPAP3, RPE, RPE65, RPEL1, RPF1, RPF2, RPGR, RPGRIP1, RPGRIP1L, RPH3A, RPH3AL, RPIA, RPL10, RPL10A, RPL11,
RPL12, RPL13, RPL13A, RPL14, RPL15, RPL17, RPL17-C18orf32, RPL18, RPL18A, RPL19, RPL21, RPL22, RPL22L1, RPL23, RPL23A, RPL24, RPL26, RPL26L1, RPL27, RPL27A, RPL28, RPL29, RPL3, RPL30, RPL31,
RPL32, RPL34, RPL35, RPL35A, RPL36, RPL36A, RPL36A-HNRNPH2, RPL36AL, RPL37, RPL37A, RPL38, RPL39, RPL39L, RPL3L, RPL4, RPL41, RPL5, RPL6, RPL7, RPL7A, RPL7L1, RPL8, RPL9, RPLP0, RPLP1,
RPLP2, RPN1, RPN2, RPP14, RPP21, RPP25L, RPP30, RPP38, RPP40, RPRD1A, RPRD1B, RPRD2, RPRM, RPRML, RPS10, RPS10-NUDT3, RPS11, RPS12, RPS13, RPS14, RPS15, RPS15A, RPS16, RPS17, RPS18,
RPS19, RPS19BP1, RPS2, RPS20, RPS21, RPS23, RPS24, RPS25, RPS26, RPS27, RPS27A, RPS27AP5, RPS27L, RPS28, RPS29, RPS3, RPS3A, RPS4X, RPS4Y1, RPS5, RPS6, RPS6KA1, RPS6KA2, RPS6KA3, RPS6KA4,
RPS6KA5, RPS6KA6, RPS6KB1, RPS6KB2, RPS6KC1, RPS6KL1, RPS7, RPS8, RPS9, RPSA, RPTOR, RPUSD2, RPUSD3, RPUSD4, RRAD, RRAGA, RRAGB, RRAGC, RRAGD, RRAS, RRAS2, RRBP1, RREB1, RRM1, RRM2,
RRM2B, RRN3, RRP1, RRP12, RRP15, RRP1B, RRP36, RRP7A, RRP8, RRP9, RRS1, RS1, RSAD1, RSAD2, RSBN1, RSBN1L, RSF1, RSKR, RSL1D1, RSL24D1, RSPH1, RSPH14, RSPH3, RSPH4A, RSPH6A,
RSPH9, RSPO2, RSPRY1, RSRC1, RSRC2, RSRP1, RSU1, RTBDN, RTCA, RTCB, RTEL1, RTEL1-TNFRSF6B, RTF1, RTF2, RTKN, RTKN2, RTL10, RTL5, RTL6, RTL8A, RTL8B, RTL8C, RTL9, RTN1, RTN2,
RTN3, RTN4, RTN4IP1, RTN4R, RTN4RL1, RTN4RL2, RTP3, RTRAF, RTTN, RUBCN, RUBCNL, RUFY1, RUFY2, RUFY3, RUFY4, RUMY1, RUMY2, RUNDC1, RUNDC3A, RUNDC3B, RUNX1, RUNX1T1, RUNX2, RUNX3, RUSC1,
RUSC2, RUSF1, RUVBL1, RUVBL2, RWDD1, RWDD2A, RWDD2B, RWDD3, RWDD4, RXFP1, RXFP3, RXFP4, RXRB, RXRG, RXYLT1, RYBP, RYK, RYR2, RYR3, S100A1, S100A10, S100A11, S100A13, S100A14, S100A16,
S100A2, S100A4, S100A7A, S100P, S100PBP, S100Z, S1PR1, S1PR2, S1PR3, S1PR5, SAA1, SAA4, SAAL1, SAC3D1, SACK1D, SACK1E, SACK1F, SACK1G, SACK1H, SACM1L, SACS, SAE1, SAFB, SAFB2, SAGE1,
SALL1, SALL2, SALL3, SALL4, SAMD10, SAMD11, SAMD13, SAMD14, SAMD15, SAMD3, SAMD4A, SAMD4B, SAMD5, SAMD7, SAMD8, SAMD9, SAMD9L, SAMHD1, SAMM50, SAMSN1, SAMTOR, SANBR, SAP130, SAP18, SAP25,
SAP30, SAP30BP, SAP30L, SAPCD2, SAR1A, SAR1B, SARAF, SARDH, SARM1, SARNP, SARS1, SARS2, SART1, SART3, SASH1, SASH3, SASS6, SAT1, SAT2, SATB1, SATB2, SATL1, SAV1, SAXO1, SAXO2,
SAXO4, SAXO5, SAXO6, SAYSD1, SBDS, SBF1, SBF2, SBK1, SBK2, SBNO1, SBNO2, SC5D, SCAF1, SCAF11, SCAF4, SCAF8, SCAI, SCAMP1, SCAMP2, SCAMP3, SCAMP4, SCAMP5, SCAND1, SCAND3, SCAP,
SCAPER, SCARA3, SCARA5, SCARB1, SCARB2, SCARF2, SCCPDH, SCD, SCD5, SCEL, SCFD1, SCFD2, SCG2, SCG3, SCG5, SCGB1A1, SCGB1C2, SCGB1D2, SCGB2A1, SCGB2B2, SCGB3A2, SCGN, SCHIP1, SCIMP, SCIN,
SCLT1, SCLY, SCMH1, SCML1, SCML2, SCML4, SCN1A, SCN1B, SCN2A, SCN3A, SCN3B, SCN4A, SCN4B, SCN5A, SCN8A, SCN9A, SCNM1, SCNN1A, SCNN1B, SCNN1G, SCO1, SCO2, SCOC, SCP2, SCPEP1,
SCRIB, SCRN1, SCRN2, SCRN3, SCRT1, SCRT2, SCUBE1, SCUBE2, SCUBE3, SCX, SCYL1, SCYL2, SCYL3, SDAD1, SDC1, SDC2, SDC3, SDC4, SDCBP, SDCBP2, SDCCAG8, SDE2, SDF2, SDF2L1, SDF4,
SDHA, SDHAF1, SDHAF2, SDHAF3, SDHAF4, SDHB, SDHC, SDHD, SDK1, SDK2, SDR39U1, SDR42E1, SDSL, SEC11A, SEC11C, SEC13, SEC14L1, SEC14L2, SEC14L5, SEC14L6, SEC16A, SEC16B, SEC22A, SEC22B, SEC22C,
SEC23A, SEC23B, SEC23IP, SEC24A, SEC24B, SEC24C, SEC24D, SEC31A, SEC31B, SEC61A1, SEC61A2, SEC61B, SEC61G, SEC62, SEC63, SECISBP2, SECISBP2L, SECTM1, SEH1L, SEL1L, SEL1L2, SEL1L3, SELENBP1, SELENOF, SELENOH,
SELENOI, SELENOK, SELENOM, SELENON, SELENOO, SELENOP, SELENOS, SELENOT, SELENOW, SELL, SELPLG, SEM1, SEMA3A, SEMA3B, SEMA3C, SEMA3D, SEMA3E, SEMA3F, SEMA3G, SEMA4A, SEMA4B, SEMA4C, SEMA4D, SEMA4F, SEMA4G,
SEMA5A, SEMA5B, SEMA6A, SEMA6B, SEMA6C, SEMA7A, SEMG2, SENP1, SENP2, SENP3, SENP3-EIF4A1, SENP5, SENP6, SENP7, SENP8, SEPHS1, SEPHS2, SEPSECS, SEPTIN1, SEPTIN10, SEPTIN11, SEPTIN12, SEPTIN2, SEPTIN4, SEPTIN5,
SEPTIN6, SEPTIN7, SEPTIN8, SEPTIN9, SERAC1, SERBP1, SERF2, SERGEF, SERINC1, SERINC2, SERINC3, SERINC4, SERINC5, SERP1, SERPINA1, SERPINA10, SERPINA11, SERPINA12, SERPINA6, SERPINA7, SERPINB1, SERPINB5, SERPINB6, SERPINB8, SERPINB9,
SERPINC1, SERPINE1, SERPINE2, SERPINF1, SERPINF2, SERPINH1, SERPINI1, SERTAD1, SERTAD2, SERTAD3, SERTAD4, SERTM1, SESN1, SESN2, SESN3, SESTD1, SET, SETBP1, SETD1A, SETD1B, SETD2, SETD3, SETD4, SETD5, SETD6,
SETD7, SETD9, SETDB1, SETDB2, SETMAR, SETX, SEZ6, SEZ6L, SEZ6L2, SF1, SF3A1, SF3A2, SF3A3, SF3B1, SF3B2, SF3B3, SF3B4, SF3B5, SF3B6, SFI1, SFMBT1, SFMBT2, SFN, SFPQ, SFR1,
SFRP1, SFRP2, SFRP4, SFSWAP, SFT2D1, SFT2D2, SFT2D3, SFTA2, SFTA3, SFTPA1, SFTPA2, SFXN1, SFXN2, SFXN3, SFXN5, SGCE, SGCZ, SGF29, SGIP1, SGK1, SGK2, SGK3, SGMS1, SGMS2, SGO1,
SGO2, SGPL1, SGPP1, SGPP2, SGSM1, SGSM2, SGSM3, SGTA, SGTB, SH2B1, SH2B2, SH2B3, SH2D1B, SH2D3A, SH2D3C, SH2D4A, SH2D4B, SH2D5, SH2D6, SH2D7, SH3BGR, SH3BGRL, SH3BGRL2, SH3BGRL3, SH3BP1,
SH3BP2, SH3BP4, SH3BP5, SH3BP5L, SH3D19, SH3GL1, SH3GL2, SH3GL3, SH3GLB1, SH3GLB2, SH3KBP1, SH3PXD2A, SH3PXD2B, SH3RF1, SH3RF2, SH3RF3, SH3TC1, SH3YL1, SHANK1, SHANK2, SHARPIN, SHB, SHBG, SHC1, SHC2,
SHC3, SHC4, SHCBP1, SHD, SHF, SHFL, SHH, SHISA2, SHISA3, SHISA5, SHISA6, SHISA9, SHISAL2A, SHISAL2B, SHKBP1, SHLD1, SHLD2, SHLD3, SHMT1, SHMT2, SHOC1, SHOC2, SHOX2, SHPK, SHPRH,
SHQ1, SHROOM1, SHROOM2, SHROOM3, SI, SIAE, SIAH1, SIAH2, SIDT1, SIDT2, SIGIRR, SIGLEC10, SIGLEC15, SIGLEC6, SIGMAR1, SIK2, SIK3, SIKE1, SIL1, SIM1, SIM2, SIMC1, SIN3A, SIN3B, SINHCAF,
SIPA1, SIPA1L1, SIPA1L3, SIRAL1, SIRAL2, SIRPA, SIRPB1, SIRPB2, SIRPD, SIRT1, SIRT2, SIRT3, SIRT4, SIRT5, SIRT6, SIRT7, SIT1, SIVA1, SIX1, SIX2, SIX3, SIX4, SIX5, SIX6, SKA1,
SKA2, SKA3, SKAP1, SKAP2, SKI, SKIC2, SKIC3, SKIC8, SKIDA1, SKIL, SKOR2, SKP1, SKP2, SLA, SLAIN1, SLAIN2, SLAMF1, SLAMF6, SLAMF8, SLBP, SLC10A3, SLC10A4, SLC10A7, SLC11A1, SLC11A2,
SLC12A1, SLC12A2, SLC12A3, SLC12A4, SLC12A5, SLC12A6, SLC12A8, SLC12A9, SLC13A2, SLC13A3, SLC13A4, SLC13A5, SLC14A1, SLC14A2, SLC15A1, SLC15A2, SLC15A3, SLC15A4, SLC16A1, SLC16A10, SLC16A11, SLC16A13, SLC16A14, SLC16A2, SLC16A3,
SLC16A5, SLC16A6, SLC16A7, SLC16A8, SLC16A9, SLC17A2, SLC17A3, SLC17A4, SLC17A5, SLC17A6, SLC17A7, SLC18A1, SLC18B1, SLC19A1, SLC19A2, SLC19A3, SLC1A1, SLC1A3, SLC1A4, SLC1A5, SLC1A6, SLC20A1, SLC20A2, SLC22A10, SLC22A11,
SLC22A14, SLC22A15, SLC22A16, SLC22A17, SLC22A23, SLC22A31, SLC22A4, SLC22A5, SLC22A7, SLC22A9, SLC23A1, SLC24A1, SLC24A2, SLC24A3, SLC24A4, SLC24A5, SLC25A1, SLC25A10, SLC25A11, SLC25A12, SLC25A13, SLC25A14, SLC25A15, SLC25A16, SLC25A17,
SLC25A19, SLC25A20, SLC25A21, SLC25A22, SLC25A23, SLC25A24, SLC25A25, SLC25A26, SLC25A27, SLC25A28, SLC25A29, SLC25A3, SLC25A30, SLC25A32, SLC25A33, SLC25A35, SLC25A36, SLC25A37, SLC25A38, SLC25A39, SLC25A4, SLC25A40, SLC25A42, SLC25A44, SLC25A45,
SLC25A46, SLC25A48, SLC25A5, SLC25A51, SLC25A53, SLC25A6, SLC26A1, SLC26A10P, SLC26A11, SLC26A2, SLC26A3, SLC26A4, SLC26A5, SLC26A6, SLC27A1, SLC27A2, SLC27A3, SLC27A4, SLC27A5, SLC27A6, SLC28A1, SLC29A1, SLC29A2, SLC29A3, SLC2A1,
SLC2A11, SLC2A12, SLC2A13, SLC2A14, SLC2A3, SLC2A4, SLC2A4RG, SLC2A5, SLC2A6, SLC2A7, SLC2A8, SLC2A9, SLC30A1, SLC30A10, SLC30A4, SLC30A5, SLC30A6, SLC30A7, SLC30A8, SLC30A9, SLC31A1, SLC31A2, SLC32A1, SLC33A1, SLC33A2,
SLC35A1, SLC35A2, SLC35A3, SLC35A4, SLC35A5, SLC35B1, SLC35B2, SLC35B3, SLC35B4, SLC35C1, SLC35D1, SLC35D2, SLC35D3, SLC35D4, SLC35E1, SLC35E2B, SLC35E3, SLC35E4, SLC35F1, SLC35F2, SLC35F3, SLC35F5, SLC35F6, SLC35G1, SLC35H1,
SLC36A1, SLC36A2, SLC36A3, SLC36A4, SLC37A1, SLC37A2, SLC37A3, SLC38A1, SLC38A10, SLC38A11, SLC38A12, SLC38A2, SLC38A4, SLC38A5, SLC38A6, SLC38A7, SLC38A9, SLC39A1, SLC39A10, SLC39A11, SLC39A13, SLC39A14, SLC39A3, SLC39A4, SLC39A5,
SLC39A6, SLC39A7, SLC39A8, SLC39A9, SLC3A1, SLC3A2, SLC41A1, SLC41A2, SLC43A1, SLC43A2, SLC43A3, SLC44A1, SLC44A2, SLC44A3, SLC44A4, SLC45A1, SLC45A2, SLC45A3, SLC45A4, SLC46A1, SLC46A3, SLC47A2, SLC48A1, SLC49A3, SLC49A4,
SLC4A10, SLC4A11, SLC4A1AP, SLC4A2, SLC4A4, SLC4A5, SLC4A7, SLC4A8, SLC50A1, SLC51A, SLC51B, SLC52A2, SLC52A3, SLC5A2, SLC5A3, SLC5A5, SLC5A6, SLC5A9, SLC60A1, SLC60A2, SLC61A1, SLC66A1, SLC66A1LP, SLC66A2, SLC66A3,
SLC67A1, SLC67A1-AS, SLC67A2, SLC68A1, SLC6A11, SLC6A12, SLC6A14, SLC6A15, SLC6A16, SLC6A4, SLC6A6, SLC6A9, SLC71A1, SLC71A2, SLC71A3P, SLC75A1, SLC7A1, SLC7A11, SLC7A13, SLC7A14, SLC7A2, SLC7A5, SLC7A6, SLC7A6OS, SLC7A7,
SLC7A8, SLC8A2, SLC8A3, SLC8B1, SLC9A1, SLC9A2, SLC9A4, SLC9A5, SLC9A6, SLC9A7, SLC9A8, SLC9A9, SLC9B1, SLC9B2, SLC9D1, SLCO1A2, SLCO2A1, SLCO2B1, SLCO3A1, SLCO4A1, SLCO5A1, SLF1, SLF2, SLFN11, SLFN12,
SLFN12L, SLFN13, SLFN5, SLIRP, SLIRP-OT1, SLIT1, SLIT2, SLIT3, SLITRK1, SLITRK3, SLITRK5, SLK, SLMAP, SLPI, SLTM, SLU7, SLX4, SLX4IP, SLX9, SMAD1, SMAD2, SMAD3, SMAD4, SMAD5, SMAD6,
SMAD7, SMAD9, SMAGP, SMAP1, SMAP2, SMARCA1, SMARCA2, SMARCA4, SMARCA5, SMARCAD1, SMARCAL1, SMARCC1, SMARCC2, SMARCD1, SMARCD2, SMARCD3, SMARCE1, SMC1A, SMC1B, SMC2, SMC3, SMC4, SMC5, SMC6, SMCHD1,
SMCO4, SMCR8, SMDT1, SMG1, SMG5, SMG6, SMG7, SMG8, SMG9, SMIM1, SMIM10, SMIM10L1, SMIM10L2A, SMIM10L2B, SMIM11, SMIM11B, SMIM12, SMIM13, SMIM14, SMIM15, SMIM19, SMIM20, SMIM21, SMIM26, SMIM28,
SMIM29, SMIM30, SMIM31, SMIM32, SMIM5, SMIM7, SMIM8, SMIM9, SMKR1, SMLR1, SMNDC1, SMO, SMOC1, SMOC2, SMOX, SMPD1, SMPD2, SMPD3, SMPD4, SMPDL3A, SMPDL3B, SMS, SMTN, SMU1, SMUG1,
SMURF1, SMURF2, SMYD2, SMYD3, SMYD4, SMYD5, SNAI1, SNAI2, SNAI3, SNAP23, SNAP25, SNAP29, SNAP47, SNAP91, SNAPC1, SNAPC2, SNAPC3, SNAPC4, SNAPC5, SNAPIN, SNCA, SNCB, SNCG, SND1, SNED1,
SNF8, SNIP1, SNN, SNPH, SNRK, SNRNP200, SNRNP25, SNRNP27, SNRNP35, SNRNP40, SNRNP48, SNRNP70, SNRPA, SNRPA1, SNRPB, SNRPB2, SNRPC, SNRPD1, SNRPD2, SNRPD3, SNRPE, SNRPF, SNRPG, SNRPN, SNTA1,
SNTB1, SNTB2, SNTG1, SNTG2, SNU13, SNUPN, SNURF, SNW1, SNX1, SNX10, SNX11, SNX12, SNX13, SNX14, SNX15, SNX16, SNX17, SNX18, SNX19, SNX2, SNX20, SNX21, SNX22, SNX24, SNX25,
SNX27, SNX29, SNX3, SNX30, SNX31, SNX32, SNX33, SNX4, SNX5, SNX7, SNX8, SNX9, SOAT1, SOAT2, SOBP, SOCS1, SOCS2, SOCS3, SOCS4, SOCS5, SOCS6, SOCS7, SOD1, SOD2, SOHLH2,
SON, SORBS1, SORBS2, SORBS3, SORCS2, SORCS3, SORD, SORL1, SORT1, SOS1, SOS2, SOST, SOWAHB, SOWAHC, SOWAHD, SOX1, SOX11, SOX12, SOX13, SOX14, SOX2, SOX21, SOX3, SOX30, SOX4,
SOX5, SOX6, SOX7, SOX8, SOX9, SP1, SP100, SP110, SP140, SP140L, SP2, SP3, SP4, SP5, SP7, SP8, SP9, SPA17, SPACA3, SPACA5, SPACA6, SPACA9, SPACDR, SPAG1, SPAG16,
SPAG17, SPAG4, SPAG5, SPAG6, SPAG7, SPAG8, SPAG9, SPARC, SPART, SPAST, SPATA1, SPATA12, SPATA13, SPATA17, SPATA2, SPATA20, SPATA24, SPATA2L, SPATA32, SPATA33, SPATA4, SPATA6, SPATA6L, SPATA7, SPATA9,
SPATC1, SPATC1L, SPATS2, SPATS2L, SPC24, SPC25, SPCS1, SPCS2, SPCS3, SPDEF, SPDL1, SPDYA, SPDYE4, SPECC1, SPECC1L, SPEF1, SPEF2, SPEG, SPEM2, SPEN, SPESP1, SPG11, SPG21, SPG7, SPHK1,
SPHK2, SPI1, SPIB, SPIC, SPICE1, SPIDR, SPIN1, SPIN2B, SPIN3, SPIN4, SPINDOC, SPINK2, SPINK5, SPINT1, SPINT2, SPINT3, SPIRE1, SPIRE2, SPMIP4, SPMIP6, SPMIP8, SPN, SPNS1, SPNS2, SPNS3,
SPO11, SPOCD1, SPOCK1, SPOCK2, SPOCK3, SPON1, SPON2, SPOP, SPOPL, SPOUT1, SPP1, SPPL2A, SPPL2B, SPPL3, SPR, SPRED1, SPRED2, SPRED3, SPRING, SPRR2A, SPRTN, SPRY1, SPRY2, SPRY4, SPRYD3,
SPRYD4, SPRYD7, SPSB1, SPSB2, SPSB3, SPSB4, SPTAN1, SPTB, SPTBN1, SPTBN2, SPTBN4, SPTBN5, SPTLC1, SPTLC2, SPTLC3, SPTSSA, SPTSSB, SPTY2D1, SQLE, SQOR, SQSTM1, SRA1, SRARP, SRBD1, SRC

Transcription factor: FOXP1 (forkhead box P1)
